microRNA set: Prdm13
Species: Mus musculus
Database: miEAA, TransmiR Transcription factors precursor

microRNAs (53):
- mmu-mir-7000
- mmu-mir-6930
- mmu-mir-16-2
- mmu-mir-5621
- mmu-mir-3091
- mmu-mir-6946
- mmu-mir-101c
- mmu-mir-5100
- mmu-mir-1945
- mmu-mir-6913
- mmu-mir-25
- mmu-mir-106b
- mmu-mir-7036b
- mmu-mir-22
- mmu-mir-7669
- mmu-mir-103-1
- mmu-mir-5125
- mmu-mir-6912
- mmu-mir-5123
- mmu-mir-6910
- mmu-mir-6418
- mmu-mir-7064
- mmu-mir-7670
- mmu-mir-6541
- mmu-mir-7049
- mmu-mir-7a-1
- mmu-mir-7674
- mmu-mir-3084-1
- mmu-mir-324
- mmu-mir-6407
- mmu-mir-5620
- mmu-mir-484
- mmu-mir-1958
- mmu-mir-8102
- mmu-mir-7068
- mmu-mir-7015
- mmu-mir-6905
- mmu-mir-6967-2
- mmu-mir-8098
- mmu-mir-5627
- mmu-mir-7026
- mmu-mir-7027
- mmu-mir-1946b
- mmu-mir-7081
- mmu-mir-7054
- mmu-mir-697
- mmu-mir-15b
- mmu-mir-8101
- mmu-mir-3083b
- mmu-mir-93
- mmu-mir-7116
- mmu-mir-350
- mmu-mir-3098
